Transcription factor: ZNF142 (zinc finger protein 142)
Species: Homo sapiens
Database: ChEA3 tissue library, colon
Content: genes co-expressed with the factor in samples of this tissue

Co-expressed genes (300):
PPRC1 TMEM201 NUP188 GEMIN4 UBE2O KIF18B MYBBP1A TWNK POM121C USP36 SNAPC4 SMPD4 MAGEA2 KHSRP E2F3 PRPF8 RNPS1 MKI67 BCL9L TRIM28 MCM5 DCAF1 LRFN1 RBM14 HCFC1
PLK1 LTB4R2 PABIR2 SETD1A ELFN2 RP11-248C1.4 INCENP CTU2 RAC3 TSSK5P TUBGCP3 HSP90AB1 KRTAP2-5P MDC1 BYSL DNAAF5 FBXO41 GTF3C4 GCN1 VARS1 CHERP NAT10 TICRR QSOX2 SRSF2
LRIT3 TCOF1 CHAMP1 PDP1 LMNB2 PTBP1 AKAP12 MAGEA3 SF3A1 NUCLEOLIN ALYREF HASPIN PFAS FOSL1 KPNA2 CDT1 MTHFD1L POMGNT2 DHX34 POLR3G CAD TECTA PDCD11 PHRF1 PPAN-P2RY11
SLC35F3 TYMS PRMT5 POM121 ILF3 NPW TSPAN5 RRP9 MAGEB17 U2AF2 GTF3C1 ESPL1 NALF2 NOC2L NOL6 ANKRD11 MSTO2P AC068134.10 PNPLA5 DNMT1 STIP1 BP-2171C21.5 SRRM1 CDCA5 WNT10B
GRWD1 AOC2 RRS1 HMGA1 MEN1 PAICS CCDC86 PRPS1P2 PA2G4 CILP2 GPAT2 GTPBP3 TXNRD3 BOP1 STMN3 SH2D5 TCEA1P4 CCDC137 NACC1 RAD54L CHD5 FJX1 HOXC9 NOP2 PROSER2
PES1 PUF60 RECQL4 BRPF1 CDC20 NKX2-8 PKN3 CTD-2010I16.1 KLHL17 PABPC4 DIRAS1 MCMBP SSRP1 GUCA1B PRRC2A USP39 SPINDOC DPH2 CYCSP10 POLD1 TERT TACC3 MCM2 KRTAP2-4 GTSE1
SNRNP200 FAM24A SLC25A22 SLC10A4 SHCBP1 IPO4 QSER1 GABRQ HS6ST2 ANKRD40 CARM1 TP73 FANCG SLC19A1 PLAC8L1 CDK2 NME1 RP13-685P2.7 FASN EIF4G1 AC026954.6 UBFD1 SGTA NTSR1 RP11-253M7.3
ARHGAP11A TPX2 MAGEB2 LAPTM4B DHX37 PPP5C HROB WNT16 CDCA8 TRRAP USP10 UTP4 EP400 HNRNPM XRCC6 SHISA8 GAL INPP5E TBCD M1AP EIF1AD RAD23B TUBB PCNX3 NUP93
FOXD4 EXOSC9 BCORL1 ZIC2 AC112497.1 ATXN7L2 MCIDAS NAF1 GPS1 ABCC1 PARP1 LIG1 DDX47 APEX1 RP11-243J16.8 LRRC14 NUP153 POLR3H RPA1 H2AX ZIC5 RP1-85D24.1 CTB-54O9.9 HBE1 DUSP7
DRC2 KIFC1 SPEN ARHGAP39 ATAD3A CTXN1 TIMELESS CST6 RP11-927P21.7 GCSH NKRF RP11-460N20.7 NCDN ABCF2 FEN1 MPP3 KLHL18 LHX2 UBE2S XAB2 POLR1A SIX4 ZNF384 EIF5A LARGE2
DDN HEATR6 HNRNPD SOX12 OTX1 FBXL16 RAVER1 ZC3H18 FOXM1 ADGRL1 NOLC1 ELAVL1 NUP210 CPNE7 TRHR RANGAP1 RP11-21I4.3 CCNJ SKA3 SART3 MCM10 CHAF1A TEDC2 NME1-NME2 CPA4
FOXD4L6 RAI1 SYTL3 UHRF1 BARHL1 NOP14 DHX30 DHX33 POLR1G UNC13A SCGB3A2 PYCR1 FOXK2 ARHGAP29 MAGEA2B CNOT3 RRH RP11-216M21.4 SRM CENPO TUBA1B BIRC5 PKMYT1 RP11-326C3.16 ACTR5
